Organism: Homo sapiens
Source: miEAA, miRTarBase mature

microRNAs (66):
- hsa-miR-4728-3p
- hsa-miR-23b-5p
- hsa-miR-6513-3p
- hsa-miR-32-5p
- hsa-miR-6791-3p
- hsa-miR-4494
- hsa-miR-660-3p
- hsa-miR-6083
- hsa-miR-1285-5p
- hsa-miR-4653-3p
- hsa-miR-26a-5p
- hsa-miR-6829-3p
- hsa-miR-4716-5p
- hsa-miR-4279
- hsa-miR-4699-3p
- hsa-miR-548e-5p
- hsa-miR-99b-3p
- hsa-miR-6836-3p
- hsa-miR-1976
- hsa-miR-576-5p
- hsa-miR-6736-3p
- hsa-miR-6851-5p
- hsa-miR-499b-5p
- hsa-miR-4775
- hsa-miR-4735-5p
- hsa-miR-1343-3p
- hsa-miR-23a-5p
- hsa-miR-6747-3p
- hsa-miR-3690
- hsa-miR-7847-3p
- hsa-miR-197-3p
- hsa-miR-588
- hsa-miR-3187-3p
- hsa-miR-4435
- hsa-miR-6787-3p
- hsa-miR-4781-3p
- hsa-miR-4529-5p
- hsa-miR-6501-3p
- hsa-miR-4465
- hsa-miR-6507-5p
- hsa-miR-3689d
- hsa-miR-6880-5p
- hsa-miR-150-5p
- hsa-miR-4797-5p
- hsa-miR-4254
- hsa-miR-1297
- hsa-miR-590-3p
- hsa-miR-6852-5p
- hsa-miR-4722-3p
- hsa-miR-4701-5p
- hsa-miR-6783-3p
- hsa-miR-6128
- hsa-miR-375-3p
- hsa-miR-6727-3p
- hsa-miR-6830-5p
- hsa-miR-615-5p
- hsa-miR-26b-5p
- hsa-miR-99a-3p
- hsa-miR-548s
- hsa-miR-6134
- hsa-miR-939-3p
- hsa-miR-8062
- hsa-miR-1281
- hsa-miR-493-5p
- hsa-miR-4485-5p
- hsa-miR-6778-3p

microRNA set: AGTPBP1
